# abolished mitotic spindle pole body duplication

Organism: Schizosaccharomyces pombe
Source: PomBase single-locus phenotype annotations

A cellular process phenotype observed in the vegetative growth phase of the life cycle in which mitotic spindle pole body duplication does not occur, leaving the cell with a single spindle pole body later in the cell cycle than normal.

Genes whose perturbation gives this phenotype (3):
- nda3 (beta-1 tubulin): nda3-KM311 (amino_acid_mutation, Not assayed or wild type, microscopy) PMID:2211869
- cut11 (spindle pole body docking protein Cut11): cut11-2 (amino_acid_mutation, Not assayed or wild type, microscopy) PMID:9763447
- ned1 (lipin, phosphatidate phosphatase Ned1): ned1+ (wild_type, Overexpression, microscopy) PMID:12376568

Identifier: FYPO:0001792
Synonyms: abolished mitotic SPB duplication; abolished mitotic spindle pole body duplication during vegetative growth; mitotic spindle pole body duplication abolished
Parent terms: is a abnormal mitotic spindle pole body duplication
